# protoxylem development

Organism: Arabidopsis thaliana
Source: Gene Ontology annotations
Aspect: biological process
Evidence codes: IGI genetic interaction; IMP mutant phenotype

The process whose specific outcome is the progression of the protoxylem over time, from its formation to the mature structure. The protoxylem comprises the first formed elements of the primary xylem.

Genes annotated directly (4):
- AO1: involved in, IMP PMID:25883242
- CLE9 (CLAVATA3/ESR-RELATED 9): involved in, IGI with BAM2, BAM3, BAM1 PMID:30518839
- EXO70A1 (exocyst subunit exo70 family protein A1): involved in, IMP PMID:27801942
- VND7 (vascular related NAC-domain protein 7): involved in, IMP PMID:16103214; IMP PMID:18445131

Identifier: GO:0090059
Parent terms: is a xylem development
